Structure: prothoracic femoral chordotonal organ
Species: Drosophila melanogaster
Database: Alliance of Genome Resources curated wild-type expression
Description: Chordotonal organ of the adult prothoracic femur. There are three chordotonal organs, located in the ventral chamber near the longitudinal septum. There is one large group, on the ventro-medial side, and two smaller ones in the center of the femur. The three groups contain in total 76 scolopidia (Kuan et al., 2020).
Identifier: FBbt:00004271
Parent terms: is a adult chordotonal organ of prothoracic segment; is a femoral chordotonal organ; part of prothoracic femur

Genes expressed here (5):
- smid (smallminded): (adult stage, in situ reporter) PMID:11077417; (adult stage, in situ reporter) PMID:8788252
- cato (cousin of atonal): (third instar larval stage, RNA in situ) PMID:10772796
- ato (atonal): (third instar larval stage, immunohistochemistry) PMID:9716538
- sens (senseless): (third instar larval stage, immunohistochemistry) PMID:10975525
- Gr28b (Gustatory receptor 28b): (adult stage, in situ reporter) PMID:18067151
